Gene list: Paraventricular hypothalamic nucleus, magnocellular division, posterior magnocellular part
Species: Mus musculus
Database: Enrichr library Allen Brain Atlas
Set type: genes expressed above or below the brain average in a brain structure
Resource: http://www.brain-map.org/

Up-regulated or higher (301):
Erp29, Sema6c, Mzf1, Rpl23, Acadsb, Reln, Prkch, Oprm1, Mageh1, C20ORF194, Srpk3, Hap1, Cbln4, Mrgpre, Arvcf, Acap1, Clcn5, Oprd1, Qpctl, Peg10, Gad2, Il27ra, Pusl1, Adam21, Aida,
RSPH3, Rps2, Grik1, Ly96, Sgsm1, Mak, Fezf1, Pgrmc1, Got1l1, Isl1, Baiap3, Rest, Dnai3, Rbbp6, Epm2aip1, Prpf4, Lfng, Calcr, Rpl19, Mesd, Tigd2, Ece2, Rimklb, Mbd6, Rnpc3,
Tm4sf20, Tpo, Spint2, Zcchc18, Atad5, Arl4a, Sntb2, S100pbp, Pcsk1n, Ucn3, Cd93, Slitrk6, Rcn1, Rpl10, Peg3, Drc10, Calb1, Chrm5, Aldoc, Rps12, Fign, Cadm1, Adhfe1, Acadvl, Efcab9,
Wdr6, Ulk3, Ppp1r14c, Rhbdd2, Cd99l2, Pcbp4, Snx33, Eid2b, Fah, Tro, Fhl1, Caprin2, Scg2, Dpysl5, Cdh16, Gja1, Hsp90b1, Gns, Ilk, ZNF519, Krt8, Gprc5c, Arhgap36, Spef2, Surf4,
Creb1, Cd200, Tgds, AW554918, Ctxn2, Rpl35, Gbx1, Kcna5, Plekhg1, Cct5, Tm2d3, Hoxb8, Pgrmc2, Huwe1, Marchf7, Atp13a4, Rps11, Rcn2, Slc7a1, Aatf, Hoxa3, Mapk15, Glg1, Slc30a10, Tnpo1,
Dhrs9, Frmpd2, Polr1d, Gtf2h2, Rpn1, Rgs5, Pcsk1, Apoa5, Nnat, Glp1r, Abhd8, Avp, Galnt5, Foxj1, Slc33a2, Sema4g, Dlk1, Gpr101, Rpl4, Ttll8, Ppp2r5d, Tmed4, Laptm5, Otp, Spcs2,
Lsm2, Bscl2, Fscn2, Commd8, Zcchc12, Dynlrb1, Ndn, Lrrc15, Stard3nl, Slc13a5, Adgrg1, Mov10, Siglecl1, Cnn2, Etfa, Fads2, Wsb1, Gabrg3, Crh, Magel2, Fbxo10, Ipo9, Oxt, Gpat3, Angpt1,
Calb2, Rxfp3, Acsm5, Arhgap27, Tm7sf3, CYP2J2, Pdxk, Galr1, Sod1, Ccnc, Tll1, Col15a1, Tll2, Senp7, Ern1, Ddx55, Xbp1, Rsbn1l, Fxyd6, Cspp1, Itih3, Atoh1, Ephb3, Gfi1, Mamstr,
Sgms1, Stx3, Psme1, Ddhd1, Frat1, Ngb, Lbx1, Ndrg2, Zdbf2, Tmed3, Crtc3, Get1, Bank1, Tril, Pdgfra, Ptger1, Smtnl2, Galns, Tmem176b, Nenf, Neu2, Cldn5, Art5, Cish, Th,
Trh, Slc37a1, Zic4, Sim1, Tmx4, Gabrg1, Abat, Rpl14, Psmb4, Nrsn1, Hyou1, Tmx1, Morf4l1, Maob, Esr1, Dnajb9, Esr2, Gjd4, Slc41a1, Afp, Zfp521, Snx29, Nktr, Grtp1, Parp8,
Kcnk16, Ate1, LOC728392, KIAA1024L, Prmt2, Rabif, Atp13a5, Scap, Clec1b, Pspn, Il4ra, Arl10, Gnai2, Gpr50, Pdia3, Zwint, Anapc4, Ints8, Rps19, Itgb1, Pcdh17, Tra2b, Gpx3, Cst3, Oit3,
Prelid1, Hspa5, Tspan3, Ccdc180, N4bp2, Glb1, Gpld1, Pmch, Nlrc4, Canx, Gabrq, Dynlt4, Slc7a5, Gpr17, Pitpnm1, Klkb1, Tmem106c, Ddx39a, Erg, Dync2h1, Tent5a, C16ORF52, Zmym3, Cartpt, Ezh1,
Ccdc82

Down-regulated or lower (300):
A4gnt, Cln8, Fanca, Pus10, Slc7a6os, Mknk2, Mustn1, Knl1, Klhl6, Pgap3, Napsa, Tiprl, Amz1, Vnn1, Uba1, Sertad3, Ikzf5, Arrdc2, Itgb4, Cela2a, C9ORF3, Zfp422, Iqcg, Hsd17b1, Sytl1,
Plek, Rnf182, C12ORF42, Tbp, Acot4, Slco5a1, Ankle1, Serpina10, Traf3, Amn, Fam111a, C7ORF62, Gldn, Insc, Spty2d1, Pinx1, Lrrc56, Pibf1, Ttll6, Asf1a, Slc41a2, Gpr150, Trim40, Nphs1, CYHR1,
Cpa2, Apobec2, Ranbp6, Mtpap, Chd9, Stab2, Crispld2, Rbbp8, Rnf144b, C9ORF43, Rpa3, Zdhhc3, Polr2h, Foxred2, Gcdh, C8ORF59, C16ORF78, Lig4, Saxo4, Il1rapl2, Polr1f, Depdc1a, C16ORF74, Zbtb43, Ndufa1,
Hoxb9, Srd5a2, C17ORF104, Arhgap10, Ripk1, Mlxip, Rbak, Trim47, Tpx2, Icam4, Pou2f3, Tfdp2, Lrba, Stat5a, Hspbap1, Sec14l4, Mark2, Siah2, Chit1, Dhps, Mro, Manea, Cfap70, Ptafr, Spic,
Olfm4, Krt36, Gml, Fbxl14, Eno3, Hyal2, Zbtb11, B3gnt4, Recql4, Orc1, Bri3, Ccdc157, Fpr2, Jakmip2, Prkd2, Nudt6, Ipp, Gnb5, Recql, Hmgcl, Rab23, Mthfd1, Xpot, Gpr18, Pofut1,
Actr6, Sesn2, Pfkfb1, Fhip1a, B3gnt3, Tbc1d22a, Ube2b, Or4e2, Tmem170, Pros1, Krt76, Galnt7, Lrrn4, Dpp7, Pla2g4b, Cdc37, Orc6, Tnni2, Gtpbp10, Ranbp3, Gbgt1, Plscr5, Ptpmt1, Lrrk1, Gk5,
Fkbp7, Mutyh, SLC22A25, Ush1c, Upk1b, Commd2, Cdx4, Nlrp12, Efcab7, Taar2, C16ORF86, Nol8, Ccr7, Pdzk1ip1, Psmb10, Eri2, B4galnt3, LOC100505767, Spata3, Pter, Gins3, Crygd, Cfl1, Baz1a, Asgr1,
Or51a7, Cd2, Cacna1s, Taf2, LOC101928761, C1ORF106, Mzt1, Rabep2, F13b, Fbxo27, C6ORF163, Pxmp4, Ints6l, Mgst1, Ecm1, Septin12, Septin6, CXORF21, Ramac, Mia2, Cby2, Plin3, Magea10, Actl7a, Tmem37,
C11ORF88, Ctbs, Syap1, Lactb, Osr1, Pdlim4, Sap30bp, Pin4, Acyp1, Myo6, C9ORF50, Tmem60, Def6, Mamdc2, Slc19a3, Atg14, Zfp526, Clec12b, Oaz3, ZNF469, Hspb1, Efl1, Arhgap15, Mmp2, Ubr7,
Tbx19, Atp6v1g3, Coq6, Dna2, Fsip1, Faf1, Hormad2, Tmem69, Arl6ip6, Snai3, Sigmar1, Zdhhc12, Spry3, F9, C8ORF58, Ubap1, Caln1, Aadacl4, Lama5, Abcd2, Rxfp4, Ggt6, Lrrc61, Rbp7, Tgfbr2,
Rbpj, Gna13, Ocstamp, Clip1, Arhgap30, Abca6, Pop1, Hspb6, Mab21l3, Ccdc93, Stk33, Cyb5d2, Erich6b, Actrt2, Map3k13, Gfra4, Mfsd8, Mrpl41, Ubiad1, Uqcrq, Cps1, Ddx19a, Otc, Lrit1, Acot1,
Ffar3, Adam11, Rrp1b, Lcp2, Pdzd8, Tnni3k, Filip1l, Dtl, Or6b1, Marchf10, Cldn16, Nudt17, Cd200r1, Armc3, TAS2R14, Glrx3, Pabpc1l, CYP2C8, REN, Ntng2, Sftpd, Rbpjl, Rbm28, Cfap251, Scfd2
